Organism: Homo sapiens
Source: miEAA, MNDR precursor

microRNAs (498):
hsa-let-7a-1 hsa-let-7a-2 hsa-let-7a-3 hsa-let-7b hsa-let-7d hsa-let-7e hsa-let-7f-1 hsa-let-7f-2 hsa-let-7g hsa-let-7i hsa-mir-100 hsa-mir-103a-1 hsa-mir-103a-2 hsa-mir-103b-1 hsa-mir-103b-2 hsa-mir-105-1 hsa-mir-105-2 hsa-mir-107 hsa-mir-10a hsa-mir-10b hsa-mir-1179 hsa-mir-1180 hsa-mir-1181 hsa-mir-1183 hsa-mir-1202
hsa-mir-1207 hsa-mir-1224 hsa-mir-1227 hsa-mir-1228 hsa-mir-1229 hsa-mir-1231 hsa-mir-1233-1 hsa-mir-1233-2 hsa-mir-1234 hsa-mir-1236 hsa-mir-124-1 hsa-mir-124-2 hsa-mir-124-3 hsa-mir-1245a hsa-mir-1245b hsa-mir-1246 hsa-mir-1247 hsa-mir-1249 hsa-mir-1256 hsa-mir-1258 hsa-mir-125a hsa-mir-125b-1 hsa-mir-125b-2 hsa-mir-126 hsa-mir-1260a
hsa-mir-1266 hsa-mir-127 hsa-mir-1271 hsa-mir-1273c hsa-mir-1275 hsa-mir-128-1 hsa-mir-128-2 hsa-mir-1285-1 hsa-mir-1285-2 hsa-mir-1286 hsa-mir-1287 hsa-mir-129-1 hsa-mir-129-2 hsa-mir-1290 hsa-mir-1293 hsa-mir-1296 hsa-mir-1297 hsa-mir-1299 hsa-mir-1301 hsa-mir-1302-1 hsa-mir-1302-2 hsa-mir-1302-3 hsa-mir-1302-4 hsa-mir-1302-5 hsa-mir-1302-6
hsa-mir-1302-7 hsa-mir-1302-8 hsa-mir-1303 hsa-mir-1305 hsa-mir-130a hsa-mir-130b hsa-mir-1322 hsa-mir-1323 hsa-mir-133a-1 hsa-mir-133a-2 hsa-mir-134 hsa-mir-135a-1 hsa-mir-135a-2 hsa-mir-135b hsa-mir-136 hsa-mir-138-1 hsa-mir-138-2 hsa-mir-139 hsa-mir-140 hsa-mir-142 hsa-mir-143 hsa-mir-144 hsa-mir-145 hsa-mir-1469 hsa-mir-146b
hsa-mir-1471 hsa-mir-147a hsa-mir-147b hsa-mir-148a hsa-mir-148b hsa-mir-151a hsa-mir-151b hsa-mir-152 hsa-mir-153-1 hsa-mir-153-2 hsa-mir-154 hsa-mir-155 hsa-mir-15b hsa-mir-16-1 hsa-mir-16-2 hsa-mir-17 hsa-mir-181c hsa-mir-181d hsa-mir-182 hsa-mir-1827 hsa-mir-183 hsa-mir-185 hsa-mir-186 hsa-mir-187 hsa-mir-188
hsa-mir-1909 hsa-mir-190a hsa-mir-190b hsa-mir-191 hsa-mir-1915 hsa-mir-192 hsa-mir-193a hsa-mir-193b hsa-mir-194-1 hsa-mir-194-2 hsa-mir-195 hsa-mir-196b hsa-mir-198 hsa-mir-199a-1 hsa-mir-199a-2 hsa-mir-199b hsa-mir-19a hsa-mir-19b-1 hsa-mir-19b-2 hsa-mir-202 hsa-mir-204 hsa-mir-205 hsa-mir-208a hsa-mir-208b hsa-mir-20a
hsa-mir-20b hsa-mir-21 hsa-mir-210 hsa-mir-211 hsa-mir-2110 hsa-mir-212 hsa-mir-214 hsa-mir-216a hsa-mir-216b hsa-mir-217 hsa-mir-218-1 hsa-mir-218-2 hsa-mir-222 hsa-mir-224 hsa-mir-2355 hsa-mir-23a hsa-mir-24-1 hsa-mir-24-2 hsa-mir-26a-2 hsa-mir-26b hsa-mir-27b hsa-mir-28 hsa-mir-2861 hsa-mir-296 hsa-mir-297
hsa-mir-298 hsa-mir-299 hsa-mir-29b-1 hsa-mir-29b-2 hsa-mir-29c hsa-mir-300 hsa-mir-301a hsa-mir-301b hsa-mir-302a hsa-mir-302b hsa-mir-302c hsa-mir-302d hsa-mir-302e hsa-mir-302f hsa-mir-30a hsa-mir-30b hsa-mir-30c-1 hsa-mir-30c-2 hsa-mir-30d hsa-mir-30e hsa-mir-31 hsa-mir-3130-1 hsa-mir-3130-2 hsa-mir-3148 hsa-mir-3151
hsa-mir-3163 hsa-mir-3179-1 hsa-mir-3179-2 hsa-mir-3179-3 hsa-mir-3186 hsa-mir-3196 hsa-mir-32 hsa-mir-320a hsa-mir-320b-1 hsa-mir-320b-2 hsa-mir-320c-1 hsa-mir-320c-2 hsa-mir-320d-1 hsa-mir-320d-2 hsa-mir-320e hsa-mir-323a hsa-mir-324 hsa-mir-325 hsa-mir-326 hsa-mir-328 hsa-mir-329-1 hsa-mir-329-2 hsa-mir-330 hsa-mir-331 hsa-mir-335
hsa-mir-337 hsa-mir-339 hsa-mir-33a hsa-mir-33b hsa-mir-340 hsa-mir-342 hsa-mir-345 hsa-mir-346 hsa-mir-34a hsa-mir-361 hsa-mir-362 hsa-mir-363 hsa-mir-365a hsa-mir-365b hsa-mir-367 hsa-mir-369 hsa-mir-370 hsa-mir-371a hsa-mir-374a hsa-mir-374b hsa-mir-376a-1 hsa-mir-376a-2 hsa-mir-376b hsa-mir-376c hsa-mir-377
hsa-mir-378a hsa-mir-378b hsa-mir-378c hsa-mir-378d-1 hsa-mir-378d-2 hsa-mir-378e hsa-mir-378f hsa-mir-378g hsa-mir-378h hsa-mir-378i hsa-mir-379 hsa-mir-381 hsa-mir-382 hsa-mir-383 hsa-mir-384 hsa-mir-3940 hsa-mir-409 hsa-mir-410 hsa-mir-411 hsa-mir-421 hsa-mir-422a hsa-mir-423 hsa-mir-424 hsa-mir-425 hsa-mir-4257
hsa-mir-429 hsa-mir-4306 hsa-mir-431 hsa-mir-432 hsa-mir-433 hsa-mir-448 hsa-mir-449a hsa-mir-449b hsa-mir-449c hsa-mir-450a-1 hsa-mir-450a-2 hsa-mir-450b hsa-mir-451a hsa-mir-451b hsa-mir-452 hsa-mir-454 hsa-mir-455 hsa-mir-483 hsa-mir-484 hsa-mir-485 hsa-mir-487a hsa-mir-487b hsa-mir-488 hsa-mir-489 hsa-mir-490
hsa-mir-491 hsa-mir-492 hsa-mir-493 hsa-mir-494 hsa-mir-495 hsa-mir-497 hsa-mir-498 hsa-mir-499a hsa-mir-499b hsa-mir-500a hsa-mir-500b hsa-mir-502 hsa-mir-503 hsa-mir-504 hsa-mir-505 hsa-mir-506 hsa-mir-507 hsa-mir-508 hsa-mir-509-1 hsa-mir-509-2 hsa-mir-509-3 hsa-mir-510 hsa-mir-511 hsa-mir-512-1 hsa-mir-512-2
hsa-mir-513a-1 hsa-mir-513a-2 hsa-mir-513b hsa-mir-513c hsa-mir-514a-1 hsa-mir-514a-2 hsa-mir-514a-3 hsa-mir-515-1 hsa-mir-515-2 hsa-mir-516a-1 hsa-mir-516a-2 hsa-mir-516b-1 hsa-mir-516b-2 hsa-mir-517a hsa-mir-517c hsa-mir-518a-1 hsa-mir-518a-2 hsa-mir-518b hsa-mir-518c hsa-mir-518e hsa-mir-518f hsa-mir-519a-1 hsa-mir-519a-2 hsa-mir-519b hsa-mir-519c
hsa-mir-519d hsa-mir-519e hsa-mir-520a hsa-mir-520b hsa-mir-520c hsa-mir-520d hsa-mir-520e hsa-mir-520f hsa-mir-520g hsa-mir-520h hsa-mir-521-1 hsa-mir-521-2 hsa-mir-522 hsa-mir-523 hsa-mir-524 hsa-mir-525 hsa-mir-526a-1 hsa-mir-526a-2 hsa-mir-526b hsa-mir-527 hsa-mir-532 hsa-mir-539 hsa-mir-542 hsa-mir-544a hsa-mir-544b
hsa-mir-545 hsa-mir-548a-1 hsa-mir-548a-2 hsa-mir-548a-3 hsa-mir-548b hsa-mir-548c hsa-mir-548d-1 hsa-mir-548d-2 hsa-mir-550a-1 hsa-mir-550a-2 hsa-mir-550a-3 hsa-mir-550b-1 hsa-mir-550b-2 hsa-mir-551a hsa-mir-552 hsa-mir-557 hsa-mir-561 hsa-mir-564 hsa-mir-567 hsa-mir-569 hsa-mir-570 hsa-mir-571 hsa-mir-572 hsa-mir-574 hsa-mir-575
hsa-mir-577 hsa-mir-582 hsa-mir-584 hsa-mir-589 hsa-mir-590 hsa-mir-591 hsa-mir-592 hsa-mir-593 hsa-mir-595 hsa-mir-596 hsa-mir-598 hsa-mir-599 hsa-mir-600 hsa-mir-601 hsa-mir-603 hsa-mir-605 hsa-mir-608 hsa-mir-610 hsa-mir-611 hsa-mir-612 hsa-mir-614 hsa-mir-615 hsa-mir-616 hsa-mir-617 hsa-mir-619
hsa-mir-621 hsa-mir-622 hsa-mir-624 hsa-mir-625 hsa-mir-627 hsa-mir-628 hsa-mir-629 hsa-mir-630 hsa-mir-632 hsa-mir-633 hsa-mir-635 hsa-mir-636 hsa-mir-637 hsa-mir-638 hsa-mir-640 hsa-mir-641 hsa-mir-642a hsa-mir-642b hsa-mir-646 hsa-mir-647 hsa-mir-648 hsa-mir-650 hsa-mir-652 hsa-mir-654 hsa-mir-655
hsa-mir-657 hsa-mir-658 hsa-mir-659 hsa-mir-660 hsa-mir-661 hsa-mir-662 hsa-mir-663a hsa-mir-663b hsa-mir-668 hsa-mir-671 hsa-mir-675 hsa-mir-7-1 hsa-mir-7-2 hsa-mir-7-3 hsa-mir-708 hsa-mir-711 hsa-mir-718 hsa-mir-744 hsa-mir-758 hsa-mir-760 hsa-mir-765 hsa-mir-766 hsa-mir-767 hsa-mir-769 hsa-mir-873
hsa-mir-874 hsa-mir-885 hsa-mir-9-1 hsa-mir-9-2 hsa-mir-9-3 hsa-mir-922 hsa-mir-92a-1 hsa-mir-92a-2 hsa-mir-92b hsa-mir-93 hsa-mir-933 hsa-mir-935 hsa-mir-938 hsa-mir-941-1 hsa-mir-941-3 hsa-mir-941-4 hsa-mir-942 hsa-mir-944 hsa-mir-95 hsa-mir-96 hsa-mir-98 hsa-mir-99a hsa-mir-99b

microRNA set: Hepatitis b
